Set: sarcopenia
Species: Homo sapiens
Database: Harmonizome dataset GeneRIF Biological Term Annotations
Set type: biological term
Association: gene-biological term associations from literature-supported statements describing functions of genes
Measurement: association by literature curation

Genes (9):
- TRIM63 (tripartite motif containing 63)
- ADIPOQ (adiponectin, C1Q and collagen domain containing)
- MSTN (myostatin)
- CAV1 (caveolin 1)
- FNDC5 (fibronectin type III domain containing 5)
- TP53 (tumor protein p53)
- AKT1 (AKT serine/threonine kinase 1)
- SOCS3 (suppressor of cytokine signaling 3)
- FBXO32 (F-box protein 32)
